# blepharophimosis, ptosis, and epicanthus inversus syndrome

Organism: Xenopus tropicalis
Source: Alliance of Genome Resources disease annotations
Evidence codes: IEA electronic annotation

A syndrome characterized by blepharophimosis, ptosis, epicanthus inversus, and telecanthus with (type I) or without (premature ovarian failure) that has material basis in heterozygous or rarely homozygous mutation in the FOXL2 gene on chromosome 3q22.3.

Associated genes (1):
- foxl2 (forkhead box L2): implicated via orthology, IEA based on FOXL2 (Hsa), Foxl2 (Mmu)

Identifier: DOID:14778
Synonyms: blepharophimosis, ptosis, and epicanthus inversus; blepharophimosis-ptosis-epicanthus inversus syndrome; blepharophimosis syndrome; BPES
Parent terms: is a autosomal genetic disease; is a blepharophimosis; is a Duane retraction syndrome; is a Urogenital Abnormalities; is a Skin Abnormalities
